protein phosphatase type 1 complex
Caenorhabditis elegans, Gene Ontology annotations

A protein complex that possesses magnesium-dependent protein serine/threonine phosphatase (AMD phosphatase) activity, and consists of a catalytic subunit and one or more regulatory subunits that dictates the phosphatase's substrate specificity, function, and activity.

Identifier: GO:0000164
Parent terms: is a protein serine/threonine phosphatase complex; part of cytoplasm
Aspect: cellular component
Evidence codes: IBA biological aspect of ancestor

Genes annotated directly (2):
- H18N23.2 (Protein phosphatase 1 regulatory subunit): part of, IBA
- CC8.2 (Protein phosphatase 1 regulatory subunit): part of, IBA
